GO term: CDP reductase activity
Species: Candida dubliniensis CD36
Database: Gene Ontology annotations
Description: Catalysis of the reaction: dCDP + thioredoxin disulfide + H2O = CDP + thioredoxin.
Identifier: GO:0051063
Parent terms: is a ribonucleoside-diphosphate reductase activity, thioredoxin disulfide as acceptor
Aspect: molecular function
Evidence codes: IEA electronic annotation

Genes annotated directly (2):
- RNR1 (ribonucleotide-diphosphate reductase subunit): contributes to, IEA
- RNR21 (ribonucleotide-diphosphate reductase subunit): contributes to, IEA
